Idiopathic Generalized Epilepsy 7
Rattus norvegicus, Rat Genome Database disease ontology annotations

An idiopathic generalized epilepsy that has material basis in variation in a region on chromosome 15q14.

Identifier: DOID:9009312
Synonyms: EIG7; EPILEPSY, IDIOPATHIC GENERALIZED, SUSCEPTIBILITY TO, 7
Parent terms: is a juvenile myoclonic epilepsy; is a Idiopathic Generalized Epilepsy
Evidence codes: ISO sequence orthology

Genes annotated directly (3):
- Efhc1 (EF-hand domain containing 1): ISO from ClinVar PMID:25741868
- Chrna7 (cholinergic receptor nicotinic alpha 7 subunit): ISO from ClinVar PMID:25741868
- Scn3a (sodium voltage-gated channel alpha subunit 3): ISO from ClinVar PMID:25741868
